# trans-Golgi network transport vesicle membrane

Organism: Saccharomyces cerevisiae S288C
Source: Gene Ontology annotations
Aspect: cellular component
Evidence codes: IDA direct assay

The lipid bilayer surrounding a vesicle transporting substances between the trans-Golgi network and other parts of the cell.

Genes annotated directly (1):
- CCC2 (Cu(2+)-transporting P-type ATPase CCC2): located in, IDA PMID:9325307

Further genes annotated to more specific terms (8):
APL1, APL2, APL4, APM1, APM2, APS1, CHC1, CLC1

Identifier: GO:0012510
Synonyms: TGN transport vesicle membrane; trans-Golgi network constitutive secretory pathway transport vesicle membrane
Parent terms: is a transport vesicle membrane; is a Golgi-associated vesicle membrane; is a clathrin-coated vesicle membrane; part of trans-Golgi network transport vesicle
Child terms with annotated genes: clathrin coat of trans-Golgi network vesicle (8)
